Organism: Xenopus laevis
Source: Alliance of Genome Resources disease annotations
Evidence codes: IEA electronic annotation

Associated genes (4):
- brinp3.S (bone morphogenetic protein/retinoic acid inducible neural-specific 3 S homeolog): implicated via orthology, IEA based on BRINP3 (Hsa)
- ccr2.S (chemokine (C-C motif) receptor 2 S homeolog): marker via orthology, IEA based on CCR2 (Hsa)
- brinp3.L (bone morphogenetic protein/retinoic acid inducible neural-specific 3 L homeolog): implicated via orthology, IEA based on BRINP3 (Hsa)
- ccr2.L (chemokine (C-C motif) receptor 2 L homeolog): marker via orthology, IEA based on CCR2 (Hsa)

Disease: peri-implantitis
A peri-implant disease characterized by inflammation in the peri-implant mucosa and progressive loss of supporting bone.
Identifier: DOID:0070770
Synonyms: periimplantitis
Parent terms: is a peri-implant disease
